Organism: Homo sapiens
Source: Harmonizome dataset GeneRIF Biological Term Annotations
Set type: biological term
Association: gene-biological term associations from literature-supported statements describing functions of genes
Measurement: association by literature curation

Genes (24):
- SOX6 (SRY-box transcription factor 6)
- LEF1 (lymphoid enhancer binding factor 1)
- SOX10 (SRY-box transcription factor 10)
- POU5F1 (POU class 5 homeobox 1)
- ZNF274 (zinc finger protein 274)
- SHOX2 (SHOX homeobox 2)
- S100B (S100 calcium binding protein B)
- S100A1 (S100 calcium binding protein A1)
- SOX1 (SRY-box transcription factor 1)
- TIMP2 (TIMP metallopeptidase inhibitor 2)
- SRY (sex determining region Y)
- SOX2 (SRY-box transcription factor 2)
- SOX9 (SRY-box transcription factor 9)
- MAS1 (MAS1 proto-oncogene, G protein-coupled receptor)
- SOX5 (SRY-box transcription factor 5)
- IL6 (interleukin 6)
- ACAN (aggrecan)
- TSPY1 (testis specific protein Y-linked 1)
- NPPB (natriuretic peptide B)
- HMG20B (high mobility group 20B)
- SOX4 (SRY-box transcription factor 4)
- SOX18 (SRY-box transcription factor 18)
- MMP2 (matrix metallopeptidase 2)
- EDN3 (endothelin 3)

Gene list: sox
